GO term: ubiquitin recycling
Species: Homo sapiens
Database: Gene Ontology annotations
Description: Any process involved in the maintenance of an internal steady state of ubiquitin monomers and free ubiquitin chains at the level of the cell by recycling ubiquitin from proteasome-bound ubiquitinated intermediates.
Identifier: GO:0010992
Parent terms: is a cellular homeostasis
Child terms with annotated genes: free ubiquitin chain polymerization (7)
Aspect: biological process
Evidence codes: IDA direct assay; IEA electronic annotation

Genes annotated directly (2):
- IDE (insulin degrading enzyme): involved in, IDA PMID:21185309
- VPS54 (VPS54 subunit of GARP complex): involved in, IEA

Further genes annotated to more specific terms (7):
- PRKN (parkin RBR E3 ubiquitin protein ligase)
- TRIM32 (tripartite motif containing 32)
- RNF135 (ring finger protein 135)
- UBE2C (ubiquitin conjugating enzyme E2 C)
- UBE2K (ubiquitin conjugating enzyme E2 K)
- TRIM6 (tripartite motif containing 6)
- UBE2S (ubiquitin conjugating enzyme E2 S)
